Organism: Homo sapiens
Source: Enrichr library Rummagene signatures
Set type: gene sets mined from supplementary tables of open-access papers
Resource: https://rummagene.com/

Labelled up (13):
- CTBP2 (C-terminal binding protein 2)
- CTCF (CCCTC-binding factor)
- EZH2 (enhancer of zeste 2 polycomb repressive complex 2 subunit)
- NANOG (Nanog homeobox)
- NANOGP1 (Nanog homeobox pseudogene 1)
- NANOGP8 (Nanog homeobox retrogene P8)
- PRDM1 (PR/SET domain 1)
- RAD21 (RAD21 cohesin complex component)
- REST (RE1 silencing transcription factor)
- SMC3 (structural maintenance of chromosomes 3)
- STAT1 (signal transducer and activator of transcription 1)
- STAT2 (signal transducer and activator of transcription 2)
- SUZ12 (SUZ12 polycomb repressive complex 2 subunit)

Gene list: PMC6718593-ACEL-18-e12999-s009.xlsx-PGC-OE-UP 2X
Study: PMC6718593
